# r8 part of spinal trigeminal nucleus, interpolar part

Organism: Mus musculus (genes given as human orthologs)
Source: Harmonizome dataset Allen Brain Atlas Adult Mouse Brain Tissue Gene Expression Profiles
Set type: tissue
Association: gene-tissue associations by differential expression of gene across tissues
Measurement: gene expression by in situ hybridization

High expression (541):
CHRNG, ZKSCAN2, GXYLT1, TUBE1, HIGD1A, CORO6, MDGA2, ASPG, JAKMIP2, CENPL, TPMT, TIMM17A, BNIP3, SMARCA2, PAX8, TRIM37, DUSP28, SYNE4, C5orf47, STPG3, GP2, TAS1R3, FBXO24, SART1, MYO1A,
NAT10, VARS2, KLHL40, TBP, TEN1, PTGFR, SHLD2, ECI2, INTS2, DCLRE1A, SPICE1, HIKESHI, POLM, ASXL2, CDKN2AIP, ATP9A, IMPG2, SMIM19, SCN4A, POLD3, RHOT1, GSC, TNNI2, MAT1A, CBX1,
ING5, CACNA2D4, TACR2, SEMA5B, HAL, GEN1, MICU3, NR1H2, CBLIF, LRP12, INTS6L, FMO4, RILP, NAT9, CCDC68, ZNF585A, ANKRD16, THG1L, NUP54, NDUFA12, IFFO1, NSD1, TLCD3B, DDA1, TROAP,
ALKBH6, ANKRD13C, OSGEPL1, SLC60A2, RAB38, HOXB5, PROX2, PTPN7, GUCA2A, NR1I3, FAM171A2, DPP9, PNKD, ZUP1, SLC45A4, POC5, FBXO5, RTP1, MAPK6, ZCWPW2, CYP2R1, EVI2A, LGMN, LPCAT2, NUBP1,
FAM151B, RARRES1, MISP, TNNI1, FYTTD1, CARD19, NEK4, CPN2, DDX25, GHRH, ANKRD9, PCDHB2, SCRT1, CNFN, RNF208, RAB32, PIGO, TRMT2B, TCAF2, KHDC4, PTRH1, HMGXB4, EVPL, NARS1, LRRIQ3,
STK35, MRPL45, GNE, ELMOD2, CDH7, SPATC1L, IKZF4, IL21R, SCFD2, TAF1B, SH2D4A, ADAM7, ABCF2, GPAA1, CLUH, QTRT2, DCAF10, CAMTA1, FUT7, LYSMD2, PLCD4, DLX3, RASSF10, TLK2, SMCR8,
ULK1, JMJD6, E2F4, GABPB1, REN, HOXA2, ADAMTS5, DHX38, ESRP2, CDNF, TBX20, AK8, ADAM32, ARSI, LYZL6, SFMBT2, MPP1, TIMM21, HSP90AB1, ZNF511, GEMIN7, SNRPD1, CCDC102A, ENGASE, MORC4,
ERBB3, GMNN, TTC33, CDX2, ITGB1BP2, TFAP2A, CPVL, TBC1D2, GLIS2, BACC1, FARSA, EAF1, CST9L, P2RX3, KBTBD11, TBCB, KCNAB3, RALGPS1, CCL1, AASS, ELOA, CBX3, UBE4B, RYR2, CTR9,
ZNF551, SNPH, GK2, DCAF15, GHITM, OR2T8, LITAF, CNOT11, KIF6, SLC34A1, EIF4B, TMEM25, CCR7, RABEPK, CHP2, C1orf216, UGT2A3, CFAP300, HOXC6, SHROOM2, FNDC7, ZNF280C, LOC100652824, ZNF444, UBTD1,
MIDEAS, GBF1, LOC100129361, GPR63, PRRG2, HORMAD2, CCDC87, HSD17B7, TUFM, CAMK2G, EZH2, TSHZ1, NIPAL1, CREB3L1, ELMOD3, PPP2R5E, EP400, PLA2G12A, ALMS1, TRAPPC2L, PCDHB11, TDP2, EHMT2, KNOP1, GIMAP1-GIMAP5,
SIT1, SPIRE2, MCF2, TMEM242, MUM1, IGFBP7, ARPC1B, UBQLN1, PCDHB5, PRKD1, SEC14L4, FBLN7, GUCD1, SERTAD3, ERMARD, RGS10, LRIG2, NOD1, GAS2, ELAC2, KCNJ13, IL12RB2, POM121L2, PKLR, TNS4,
MFSD8, CHRNA1, CMC1, ZBTB37, B3GALT5, CITED1, KAT2B, CIAO1, SURF1, H2BC18, GPR21, ZNF764, TTI2, TRAF3IP3, GNA13, TRPM2, ZNF8, ZNF438, CNTD1, FAM169A, KRT31, TMPRSS5, TENT4B, AMOTL2, FAF1,
SLC40A1, ADAMTS20, AANAT, F2RL2, TBC1D12, GABRA2, PSTK, KARS1, TASL, FBXO7, PRELID3A, THEM6, PSMD6, IQCF5, RASSF4, POLR1E, HECTD1, COX11, MBD1, HSD17B1, ASB6, STARD13, PPP4R1, KCNA1, PLIN4,
PEX10, IFT172, ZC3HAV1L, S100A5, RNF157, KRT222, LGI2, SERPINB1, SLC44A1, PTHLH, PLPP4, GPR18, FLVCR2, COPS7B, AGPS, OTOA, MRM1, PAQR9, VTA1, PDE1C, NAP1L2, SLC46A1, CLDN17, FBXO31, AGTRAP,
POFUT4, GSTCD, ERBB2, MTUS2, STIP1, ARHGAP17, CDCA5, ENPEP, PRKCQ, NKIRAS2, REPS1, MLXIP, TERB2, TERF1, MED20, ZKSCAN1, NECTIN4, PFKFB3, ACR, MBNL1, GLUD1, CAMKMT, BARX1, CSNK1G2, SLC39A4,
EMILIN1, ZNF212, BOLA3, TLR7, ACOX2, CCR5, ADAM9, PTTG1, OR1N2, TMED5, CEP290, ASAH2, IL17D, HPD, HOXC4, VWA5B2, SSPOP, STAT5A, FDXACB1, DNAJA1, CCDC120, CTSE, CCDC59, EIF1AY, TPRA1,
TSEN54, SKP1, EIF4ENIF1, C16orf54, BICD2, KIRREL1, ACTR10, ARL6IP6, TCF7L1, SCUBE3, ZNF646, WDR81, ZNF354C, ACBD6, NPPC, KRT13, PHOSPHO1, TTC9, TGFBRAP1, KRT81, AFF3, TSC1, ADRM1, RAB19, HAPLN4,
KLF8, OR13G1, RSPO4, SLC38A9, TMEM65, SLC9A1, CNNM3, LYG1, H2AZ1, FAM111A, CMPK2, URGCP, PPHLN1, HOXB6, CTSK, SLC25A10, RNASE11, TOMM40, NKRF, GJA8, STAR, NCS1, ATP23, CHD6, SPATA9,
KLC2, ZNRF2, HOXA5, IKZF1, CCT2, BRICD5, HSPB2, BCL7B, FTSJ1, GPANK1, SLC22A8, SGCA, PODN, REEP4, FOXI2, SEPTIN14, CYBC1, NIPA1, CHCT1, NLRP10, GLRB, TXLNG, CLGN, VEGFA, HSPB7,
RBM12, TAS2R46, EML4, OTUD4, CLEC4F, TC2N, TEKTL1, MME, OSER1, SLC25A33, TSEN2, OSBPL7, FBXW2, MTHFD1L, SLC35G1, VSNL1, HGS, GARS1, TRIM2, NACC2, LYAR, RUNDC1, AGAP3, LRP3, BABAM1,
DEF6, ADAMTS3, PLA2G1B, ASF1A, CYP4F8, LRRC75B, FBXL17, BDKRB2, SUGT1, XPO4, ETNK1, HBP1, SALL2, IVD, H2AJ, HTR2B, ZDHHC1, HTRA3, GBX1, TMED6, IRF9, GDAP2, SSC4D, SYNCRIP, MROH6,
LYSMD1, NBEAL2, MEDAG, C19orf81, PI4K2A, ABTB1, DNAJC25, RBM19, APOA4, NFE2L2, PAQR3, EPHA10, SEPTIN10, PC, MTMR3, BCL2L15

Low expression (478):
TMEM119, TSGA13, SUCO, P4HA1, BPIFA3, PPRC1, AGR3, LRRC8D, FYB2, POLL, TBC1D13, TFCP2L1, NRARP, TSKU, MIS12, FERRY3, OR10W1, CPXM2, PTH, ST6GAL2, SPCS1, CYYR1, CNPY4, RNASE2, CGREF1,
MCFD2, TGFB1, TNFSF4, PARD3B, VANGL1, PIK3C2G, SLC25A42, NANOG, SYT9, HEY1, SIL1, REC114, GAMT, VPS54, FERMT2, RRAS, MTTP, SLC12A7, MATN4, PHF13, FAM229B, SNAI1, MN1, APEX2, TMA7,
LIPG, DYNLRB2, NUBP2, SMC1B, SAYSD1, CCDC117, GIGYF2, TPM3, ACYP1, SAP30BP, LYPD8, IL27RA, XRCC4, TOE1, PM20D2, COL8A2, TRAPPC14, XYLT2, MCRIP1, UBE2A, CFAP141, BBS4, VPS13C, ATXN7L1, PTGS2,
XTBD1, SLC44A5, CCNK, FIBIN, ERGIC1, ZNF648, BLVRB, RHBDL1, TBXT, SLCO6A1, PCBP4, AFF1, TMTC3, C7, PIANP, PPIL6, SAMD11, WDR26, CYC1, SELENOW, EEF1B2, BTBD7, USP4, MAGT1, SQLE,
CPA3, AKT2, YBX1, STAT6, SETDB2, GPR142, EIF5A, PUSL1, RAB11FIP4, PHYH, PIGY, RTL6, PHYKPL, NME7, RIPK3, GSTO2, PDCD1, ADAMTS15, DNAJC4, SLC6A20, ADGRG6, KCNMB4, RAB1A, LURAP1, TMEM176B,
PTK2, CRIM1, GMEB1, CYP7B1, IYD, EFCAB11, KIF16B, SUPT5H, MFSD11, LRRC38, SNAP29, DYNC2LI1, CAMKK2, TNR, ACER3, FMO1, MERTK, TRMT44, MAMDC2, ZFP92, C14orf119, GRIP1, TRUB1, RUFY4, SOX18,
STX5, UBE2K, CLPS, RAD51C, RAD54L, EGFL7, MADD, TOM1, COL6A2, DDB2, MORC1, IL4I1, TPD52, ACKR2, MYO1B, DNAL4, CHMP6, ZNF25, HOOK1, ATP6V1F, ASXL3, TICAM1, KRI1, MAST3, THEMIS,
UPB1, SNX6, ADIPOQ, FCGR2B, VMAC, FREY1, CRIP1, CHAC2, RAB11FIP3, MBD6, DYM, RBM12B, PTPRN2, CCDC178, PROX1, CALHM2, PRR14, PRKG2, SRSF9, PEA15, TMEM38A, TBC1D10C, HNF4G, ARMCX2, BAIAP2,
ANAPC16, INSC, LSR, CNOT6L, TMEM204, ZNF565, TRAFD1, RNF10, CYP17A1, COMMD3, RAB33A, NECTIN2, HEPHL1, NR2C2, LIN37, SLC25A21, DOHH, CHD3, DCTN4, HNF1A, PLCZ1, TRIM8, NPEPL1, WDR74, ARPC3,
ROPN1L, KBTBD7, NCOA3, ZFP28, CFI, LY6G6C, ACSS3, PRR23A, ADAMTS18, VGLL2, SNAI3, CD300LD, MCM4, KLHDC8B, DVL1, EXTL1, CES4A, WWP2, RRAS2, CFAP74, CCDC180, SNX15, FEM1B, WLS, SYCE3,
GRN, TAPBPL, ADNP2, SLC25A32, TNFSF15, KHSRP, VCF1, VPS26A, HPDL, LECT2, TEPSIN, TNNT1, GLI1, MYG1, CCDC28A, POP1, CDC42EP4, PRSS45P, FHIP2A, SH3D19, SCARF1, SEMA6C, RSPH3, HOXD12, GTF3C2,
TOLLIP, AMT, LAMP2, C1QTNF2, CAMSAP2, POPDC1, TMEFF2, TDRD5, ST18, NEURL1B, TM9SF3, OXCT1, SLC25A19, NIN, LYRM4, SAXO5, PMM2, DAPP1, ANKS3, NELL2, OR11H6, ZFP36, CABP5, SLC24A3, KRAS,
CDK5RAP3, CBY1, GJB4, SLC26A2, PTGER2, ABL2, PLIN5, FMNL3, MTFR1L, PKM, ANKRD52, TRPS1, RNF169, COPZ2, NDEL1, TEX36, OR10Q1, PDGFC, COQ4, ZNHIT2, ATP8B1, BPIFA2, RSPO1, BORCS5, CHST10,
CHAF1B, KEL, TSPAN11, RCOR2, CCNL1, C6orf163, TFAM, NPEPPS, FANCD2OS, TBC1D32, KBTBD2, ERP44, FXR2, PSMG3, SLC9A5, NEDD8, APOLD1, PM20D1, RHAG, KMT5B, MARCHF4, PTP4A3, ARHGEF26, ELL3, SLA,
CCDC97, CRYL1, PHETA2, NXPH2, TRPM6, ANGPTL1, TMED3, VPS52, FCF1, EXOSC7, DAB1, C1orf115, PCGF1, BANP, RIN1, CLPX, SYCP2, IVNS1ABP, RGL3, CDIPT, LTK, PRR12, WNT6, MARCHF10, HSPA2,
GNB4, TPST1, SEMA3C, ANXA13, IHO1, BPIFB2, VAMP4, CRYM, NAGLU, SLC1A3, AAAS, SDK2, TMED7, TMEM52, HM13, ETF1, ZC2HC1B, QPCT, RPRM, HEMGN, TAF7L, ARID3B, LRRC10, FBXW11, ATG13,
F13A1, BBS9, LRRC36, MYOM3, RPP25, EHHADH, CD69, NR2F1, NFYB, FGD5, GABRA1, CIMAP1C, ATG9B, ATAD1, ADAMTS8, KCTD14, TMEM161B, LRTM1, RDH5, SLC8B1, DOLPP1, RIPOR1, MRPL35, LMAN2L, BRDT,
OSGEP, SLC16A13, GRAMD2A, ZFP57, ALG8, OPLAH, OSBPL2, DCTN3, FRY, TSPAN33, HSPA4, KRT40, NHLH2, CDK20, ANGPT4, SSR4, PALM, IPO5, SENP2, COMMD10, HSPA1L, RPS15A, ALDH6A1, SLC39A10, RPL3L,
HACL2, NHLRC2, NOL4, PANK1, CDK17, KRT80, WDR5, C9orf43, VPS37D, SLC22A13, CREB3, COL4A1, ITIH1, ADAM10, PTK2B, C1orf174, EPOR, CYP11A1, SMPDL3A, GUCY1B1, ASPSCR1, DCAF7, ST6GALNAC3, KRT15, OR10P1,
CCNJ, EIF4E2, ZCCHC9
